Organism: Homo sapiens
Source: DisGeNET, curated associations
Class: Disease or Syndrome

Associated genes (24):
- APOB (apolipoprotein B): score 0.40; CTD; 1 papers
- APOE (apolipoprotein E): score 0.40; CTD; 1 papers
- CETP (cholesteryl ester transfer protein): score 0.40; CTD; 1 papers
- LDLR (low density lipoprotein receptor): score 0.40; CTD; 1 papers
- LPL (lipoprotein lipase): score 0.40; CTD; 1 papers
- PPARA (peroxisome proliferator activated receptor alpha): score 0.40; CTD; 1 papers
- PPARG (peroxisome proliferator activated receptor gamma): score 0.40; CTD; 1 papers
- ANGPTL4 (angiopoietin like 4): score 0.35; CTD; 1 papers
- LEPR (leptin receptor): score 0.34; CTD; 2 papers
- KLF14 (KLF transcription factor 14): score 0.32; CTD; 1 papers
- BCL3 (BCL3 transcription coactivator): score 0.31; CTD; 1 papers
- HP (haptoglobin): score 0.31; CTD; 1 papers
- PLTP (phospholipid transfer protein): score 0.31; CTD; 1 papers
- NECTIN2 (nectin cell adhesion molecule 2): score 0.31; CTD; 1 papers
- TOMM40 (translocase of outer mitochondrial membrane 40): score 0.31; CTD; 1 papers
- AHR (aryl hydrocarbon receptor): score 0.30; CTD; 1 papers
- ATP7B (ATPase copper transporting beta): score 0.30; CTD; 1 papers
- NR5A2 (nuclear receptor subfamily 5 group A member 2): score 0.30; CTD; 1 papers
- DNAH11 (dynein axonemal heavy chain 11): score 0.30; CTD; 1 papers
- PEX11A (peroxisomal biogenesis factor 11 alpha): score 0.30; CTD; 1 papers
- VNN1 (vanin 1): score 0.30; CTD; 1 papers
- MACO1 (macoilin 1): score 0.30; CTD; 1 papers
- ABCG5 (ATP binding cassette subfamily G member 5): score 0.30; CTD; 1 papers
- NEIL1 (nei like DNA glycosylase 1): score 0.30; CTD; 1 papers

Disease: Dyslipidemias
UMLS: C0242339
